Set: GOBP_ACUTE_INFLAMMATORY_RESPONSE
Species: Mus musculus
Database: MSigDB 2026.2.Mm, GO biological process
Description: acute inflammatory response
Exact source: GO:0002526

Members (107):
- Acvr1 (activin A receptor, type 1)
- Adam8 (a disintegrin and metallopeptidase domain 8)
- Adcyap1 (adenylate cyclase activating polypeptide 1)
- Adora1 (adenosine A1 receptor)
- Ahsg (alpha-2-HS-glycoprotein)
- Alox5ap (arachidonate 5-lipoxygenase activating protein)
- Ano6 (anoctamin 6)
- Aoc3 (amine oxidase, copper containing 3)
- Apcs (amyloid P component, serum)
- Ash1l (ASH1 like histone lysine methyltransferase)
- Ass1 (argininosuccinate synthetase 1)
- B4galt1 (UDP-Gal:betaGlcNAc beta 1,4- galactosyltransferase, polypeptide 1)
- Bdkrb2 (bradykinin receptor, beta 2)
- Btk (Bruton agammaglobulinemia tyrosine kinase)
- C2cd4a (C2 calcium-dependent domain containing 4A)
- C2cd4b (C2 calcium-dependent domain containing 4B)
- C3 (complement component 3)
- Casp6 (caspase 6)
- Ccl5 (C-C motif chemokine ligand 5)
- Ccr5 (C-C motif chemokine receptor 5)
- Ccr7 (C-C motif chemokine receptor 7)
- Cd6 (CD6 antigen)
- Cnr1 (cannabinoid receptor 1)
- Crp (C-reactive protein, pentraxin-related)
- Ctnnbip1 (catenin beta interacting protein 1)
- Cxcr2 (C-X-C motif chemokine receptor 2)
- Dnase1 (deoxyribonuclease I)
- Dnase1l3 (deoxyribonuclease 1-like 3)
- Ednrb (endothelin receptor type B)
- Eif2ak1 (eukaryotic translation initiation factor 2 alpha kinase 1)
- Elane (elastase, neutrophil expressed)
- Ephb6 (Eph receptor B6)
- Epo (erythropoietin)
- Ext1 (exostosin glycosyltransferase 1)
- F12 (coagulation factor XII (Hageman factor))
- F3 (coagulation factor III, tissue factor)
- Fcer1a (Fc receptor, IgE, high affinity I, alpha polypeptide)
- Fcer1g (Fc receptor, IgE, high affinity I, gamma polypeptide)
- Fcgr1 (Fc receptor, IgG, high affinity I)
- Fcgr2b (Fc receptor, IgG, low affinity IIb)
- Fcgr3 (Fc receptor, IgG, low affinity III)
- Fcgr4 (Fc receptor, IgG, low affinity IV)
- Ffar2 (free fatty acid receptor 2)
- Ffar3 (free fatty acid receptor 3)
- Fut7 (fucosyltransferase 7)
- Gata3 (GATA binding protein 3)
- Gstp1 (glutathione S-transferase, pi 1)
- Hpse (heparanase)
- Icam1 (intercellular adhesion molecule 1)
- Ighe (Immunoglobulin heavy constant epsilon)
- Ighg1 (immunoglobulin heavy constant gamma 1 (G1m marker))
- Ighg2b (immunoglobulin heavy constant gamma 2B)
- Ighg2c (immunoglobulin heavy constant gamma 2C)
- Ighg3 (Immunoglobulin heavy constant gamma 3)
- Il1b (interleukin 1 beta)
- Il1rn (interleukin 1 receptor antagonist)
- Il20rb (interleukin 20 receptor beta)
- Il31ra (interleukin 31 receptor A)
- Il4 (interleukin 4)
- Il6 (interleukin 6)
- Ins1 (insulin I)
- Ins2 (insulin II)
- Klk1b1 (kallikrein 1-related peptidase b1)
- Lbp (lipopolysaccharide binding protein)
- Lcn2 (lipocalin 2)
- Lipa (lipase A, lysosomal acid type)
- Lrp1 (low density lipoprotein receptor-related protein 1)
- Mptx1 (mucosal pentraxin 1)
- Mptx2 (mucosal pentraxin 2)
- Nlrp3 (NLR family, pyrin domain containing 3)
- Nlrp6 (NLR family, pyrin domain containing 6)
- Npff (neuropeptide FF-amide peptide precursor)
- Npy (neuropeptide Y)
- Npy1r (neuropeptide Y receptor Y1)
- Npy5r (neuropeptide Y receptor Y5)
- Nupr1 (nuclear protein transcription regulator 1)
- Orm1 (orosomucoid 1)
- Orm2 (orosomucoid 2)
- Orm3 (orosomucoid 3)
- Park7 (Parkinson disease (autosomal recessive, early onset) 7)
- Pik3cg (phosphatidylinositol-4,5-bisphosphate 3-kinase catalytic subunit gamma)
- Pla2g2d (phospholipase A2, group IID)
- Plscr1 (phospholipid scramblase 1)
- Pparg (peroxisome proliferator activated receptor gamma)
- Prcp (prolylcarboxypeptidase (angiotensinase C))
- Prnp (prion protein)
- Ptger3 (prostaglandin E receptor 3 (subtype EP3))
- Ptges (prostaglandin E synthase)
- Ptgs2 (prostaglandin-endoperoxide synthase 2)
- Rhbdd3 (rhomboid domain containing 3)
- Scn11a (sodium channel, voltage-gated, type XI, alpha)
- Selenos (selenoprotein S)
- Serpinb9 (serine (or cysteine) peptidase inhibitor, clade B, member 9)
- Sigirr (single immunoglobulin and toll-interleukin 1 receptor (TIR) domain)
- Sod3 (superoxide dismutase 3, extracellular)
- Spn (sialophorin)
- Stat5b (signal transducer and activator of transcription 5B)
- Tac1 (tachykinin 1)
- Tfrc (transferrin receptor)
- Tnf (tumor necrosis factor)
- Tnfrsf11a (tumor necrosis factor receptor superfamily, member 11a, NFKB activator)
- Tnfsf11 (tumor necrosis factor (ligand) superfamily, member 11)
- Tnfsf4 (tumor necrosis factor (ligand) superfamily, member 4)
- Trpv1 (transient receptor potential cation channel, subfamily V, member 1)
- Vnn1 (vanin 1)
- Vwf (Von Willebrand factor)
- Zp3 (zona pellucida glycoprotein 3)
